ZNF208 (zinc finger protein 208)
Homo sapiens, ChEA3 tissue library, upper GI

Content: genes co-expressed with the factor in samples of this tissue

Co-expressed genes (300):
SCN4A, FTH1P11, DRAM1, AC005041.11, RP11-510P12.1, MTND1P3, AC069063.2, AKR1C5P, UBE2Q2P10, KRASP1, SLC25A38P1, ARL5AP4, CTD-2355J17.2, ELK2AP, IGHV3-52, COTL1P2, CICP19, GRPEL2P2, AC087762.1, CTB-158E9.2, RP11-5A11.2, IGLC7, RP11-125H8.1, KB-1592A4.16, RP11-367E12.4,
ZBTB12BP, ATP5MC2P4, SEPHS1P4, RP11-286N22.8, FXYD4, CH17-184J24.1, RP11-903H12.5, GNMT, ADAM1A, RP11-759L5.2, TSLIG3C, DYNC1I2P1, RP11-204C16.4, SLC9A3, TUBBP2, LILRA6, PFN1P1, RBBP4P1, RP11-584P21.4, SLC47A1, OPA3, BNIP5, XPOTP1, TEX11, IGHV4-28,
RP11-257K9.8, RP11-274B21.12, SLC68A1, TMEM239, COX4I1P2, NLRP2B, RP11-402P6.9, RANBP3L, RP5-837I24.1, RP4-701O16.5, FAM221A, NUP210L, DNAL1, BX004987.1, TPMTP1, BATF2, RPL5P8, XXBAC-B562F10.11, GPRASP3P1, TNFRSF8, RPS6P20, ZNF383, COL6A4P2, MR1, TMEM140,
TRIM69, AC006014.7, KCNJ15, RPS4XP9, RPL12P36, SIGLECL1, ABCA9, CTD-2587H24.1, CCDC144A, NUDT19, ATXN3, CASQ1, AC009302.2, CPA2, SAR1B, KCNB1, WBP1L, LYPD5, RP11-134G8.6, FCAR, RPL7P36, SCAND3P1, PAFAH2, RPL7P25, ATP5PBP1,
PSAPL1, P2RX7, PEX26, MSMP, ASRGL1, AC006026.1, ZNF765, FGD2, SULT1B1, DHFRP1, RSPRY1, RPL36AP33, MLIP, TMED7-TICAM2, GNRHR2, ABCB9, CHFR, ZNF37A, ZXDB, RPL22P19, PCDH11X, PGR, MAMDC2, WNT9B, DIRC3,
HSPB7, CYP4A11, BEND3P3, HNRNPA1P12, GLUD2, SSC5D, RP11-480I12.9, ZNF791, UCHL3, ACOT11, CLCNKA, CICP22, KYNU, TMEM45A, BECN1, PNPLA3, SCUBE1, LGALS9B, IL33R, IDO1, ITGA2B, IDO2, EYA4, NXPE3, ATP6V0E1P1,
DAAM2, ROCK1P1, ABCC9, SLC22A12, MIA2, NBPF17P, C2orf92, AC092933.4, FCGR2A, TMEM212, LILRB5, TPTEP1, FAM241A, FGL2, DMAC2L, NDUFA9, CD84, CFLAR, RAI2, CIITA, RP11-153M7.3, IGHVII-30-43, COX7BP2, AC073135.8, CICP6,
RP11-347H15.2, CNTNAP5, FAM153B, CRX, TMC2, PKD1L2, A1CF, ZNF267, RP11-293B20.2, SLC25A16, RP11-568K15.1, POTEC, NT5DC3, ZC3H11D, PDE2A, EVA1C, SLC22A25, ADGRE2, ZNF773, KCNE4, RP11-551L14.4, FBXO15, ABCA6, RAB12, MPV17L,
TEX21P, NKX6-2, CALHM6, CA5A, CLEC4E, RBM22P2, TRIM72, UBE2V1P2, LRRC37A, KCNQ1, SIX2, NUGGC, FBXW2, BMS1P1, PTPRQ, CRHBP, SPDYE2B, C2CD3, APCS, CLIC4P1, CHST4, RP3-340B19.5, RP11-756A22.7, RP11-507M3.1, ALDH1L2,
HLA-DQA1, SLC13A3, ARIH1, CDKL5, VMA12, ADARB1, PEAK1, ACSM2A, AGAP14P, MGAM, FAM228B, PTPRM, CFAP54, ORAI2, AFTPH, TTC7B, KPNA5, FTO, AC006539.2, ANKRD62, PARP15, SERINC1, ZNF891, USP45, KLRD1,
C4B, FRG1BP, ARHGEF15, GBP4, DES, USP32P1, NCMAP, AKIRIN1P1, CCN5, GHDC, EPHA7, EXOC5P1, IGSF6, CYP2G2P, CCPG1, AL137164.1, GALNT17, AAMDC, SRD5A1, CTB-161M19.2, RP11-451G4.2, USP9YP14, POP4, SLC35E3, RP11-580J4.1,
FRK, SYNM, APBA3, DLEU1, MRPS30, RP11-570J4.2, RP11-822E23.6, LOC100421166, RP11-23J18.1, CCDC125, KCNJ2, NEDD4, RP11-184J23.2, GS1-124K5.8, RPL23AP53, LMOD1, RPL21P67, DNMT3L, RGS8, SIGLEC10, HNRNPA1P3, ZNF549, TRNP1, KIR3DX1, MYOC
